Organism: Homo sapiens
Source: Gene Ontology annotations
Aspect: molecular function
Evidence codes: IEA electronic annotation

Genes annotated directly (1):
- TXNRD1 (thioredoxin reductase 1): enables, IEA

GO term: methylseleninic acid reductase activity
Catalysis of the reaction: NADPH + H+ + CH3SeO2H = NADP+ + CH3SeOH + H2O.
Identifier: GO:0098626
Parent terms: is a oxidoreductase activity, acting on NAD(P)H
